Organism: Homo sapiens
Source: Orphanet rare diseases and associated genes

Associated genes (2):
- GDF5 (growth differentiation factor 5): disease-causing germline mutation(s) (loss of function), PMID:16222676
- BMPR1B (bone morphogenetic protein receptor type 1B): disease-causing germline mutation(s), PMID:26105076

Disease: Fibular aplasia-complex brachydactyly syndrome
A rare syndrome characterised by severe reduction or absence of the fibula and complex brachydactyly. Less than 30 cases have been described in the literature so far. The syndrome is inherited in an autosomal recessive manner and is caused by mutations in the cartilage-derived morphogenetic protein-1 gene (GDF5).
Identifier: ORPHA:2639
Parent terms: is a Acromesomelic dysplasia; is a Syndrome with limb reduction defects; is a Genetic syndrome with limb reduction defects
